# positive regulation of cell cycle (GO:0045787)

Organism: Caenorhabditis elegans
Source: WormEnrichr library GO Biological Process GeneRIF Predicted zscore
Set type: genes predicted for the term from their co-expression with genes already linked to it

Genes (200):
abi-1, acs-13, aka-1, apx-1, ari-1.4, C06A1.4, C08F8.3, C27C12.3, C27D9.1, C42C1.8, C49F5.6, C50B6.3, C50E3.12, C50E3.5, cbd-1, cdc-25.1, cdc-48.1, cec-10, ced-3, cey-2, cey-3, cgh-1, chs-1, cpar-1, cpb-3,
cpg-1, cyb-2.1, cyb-2.2, cye-1, D1044.6, daf-18, deps-1, dgtr-1, dnj-5, dut-1, egg-1, egg-2, egg-3, egg-5, egg-6, ent-5, era-1, ergo-1, F02E8.4, F14D7.2, F14H3.5, F19B10.5, F23D12.2, F26G1.1, F26G5.1,
F31F6.1, F31F6.2, F31F6.3, F41G3.6, F46B6.5, F48A11.4, F52B5.2, F56C9.3, F56C9.6, fbxa-170, fem-3, fsn-1, gfat-2, gla-3, gld-1, gld-3, gldi-5, gln-5, glp-1, gls-1, gon-14, gpd-1, gpd-4, gyg-2, H04D03.2,
hmg-12, hmg-20, hop-1, hpo-40, hrde-1, hsr-9, hxk-1, icp-1, ifet-1, ima-1, ima-2, inx-22, K09E3.7, K12D12.5, kca-1, kin-4, klc-1, klp-15, klp-18, lex-1, lotr-1, maph-1.2, marc-3, mbtr-1, meg-1,
meg-2, meg-3, meg-4, memi-1, memi-2, memi-3, mes-1, mes-4, mex-1, mex-5, mex-6, mina-1, mip-1, mip-2, mre-11, mrp-4, nasp-2, nefr-1, neg-1, nemp-1, nos-1, npp-9, nse-1, ntl-2.2, num-1,
oma-2, oops-1, orc-1, par-3, perm-1, pgap-1, pgm-3, picc-1, pie-1, plk-1, pold-1, pos-1, pph-4.2, ptr-2, puf-10, puf-11, puf-3, puf-5, puf-6, puf-7, pup-2, R04D3.3, R09A8.2, R74.8, rcor-1,
rde-3, rga-3, rme-2, rmh-1, rnp-8, samp-1, sep-1, snpc-1.2, spn-4, sqv-5, sumv-1, sun-1, sup-17, syp-5, T01C3.3, T05F1.2, T07C4.3, T11G6.5, T13F2.6, T22D1.5, T24D1.2, T24D1.3, tbp-1, tcab-1, tdc-1,
trcs-1, trcs-2, ufd-3, unc-71, usip-1, usp28, W03C9.2, W06B4.1, wago-1, wago-4, wdr-20, wdr-4, wdr-5.3, wee-1.3, xnd-1, Y14H12B.2, Y18D10A.11, Y24F12A.1, Y43E12A.3, zhp-4, zif-1, zipt-7.1, ZK616.5, zwl-1, zyg-11
